GO term: signal recognition particle, endoplasmic reticulum targeting
Species: Schizosaccharomyces pombe
Database: Gene Ontology annotations
Description: A ribonucleoprotein particle of 325 kDa composed of a 7S (300 nucleotide) RNA molecule and a complex of six different polypeptides. This binds both to the N-terminal signal peptide for proteins destined for the endoplasmic reticulum as they emerge from the large ribosomal subunit and also to the ribosome. This binding arrests further translation thereby preventing the proteins from being released into the cytosol. The SRP-ribosome complex then diffuses to the endoplasmic reticulum where it is bound to the signal recognition particle receptor, which allows resumption of protein synthesis and facilitates the passage of the growing polypeptide chain through the translocon. Through a process involving GTP hydrolysis, the SRP-SRP receptor complex dissociates and SRP returns to the cytosol. Of the six polypeptides of SRP the 54 kDa subunit (SRP54) is the central player. It contains an N-terminal GTPase domain and a C-terminal domain that binds directly to the signal peptide and the SRP RNA. Examples of this component are found in Mus musculus, Saccharomyces cerevisiae and Arabidopsis thaliana.
Identifier: GO:0005786
Synonyms: signal sequence receptor complex; SRP
Parent terms: is a signal recognition particle
Aspect: cellular component
Evidence codes: IBA biological aspect of ancestor; IEA electronic annotation; IPI physical interaction; NAS non-traceable author statement

Genes annotated directly (6):
- srp14 (signal recognition particle subunit Srp14): part of, NAS PMID:2837764; IEA; IBA
- srp68 (putative signal recognition particle subunit protein): part of, NAS PMID:2837764; IEA; IBA
- srp72 (signal recognition particle subunit Srp72): part of, NAS PMID:2837764; IBA
- srp21 (signal recognition particle subunit Srp21): part of, NAS PMID:2837764; IBA
- sec65 (RNA-binding signal recognition particle subunit Sec65): part of, NAS PMID:2837764; IBA
- srp54 (RNA-binding signal recognition particle subunit Srp54): part of, NAS PMID:2837764; IPI with srp7 PMID:8041618; IBA; IEA
